Organism: Gallus gallus
Source: miEAA, miRBase Seed family mature

microRNAs (4):
- gga-miR-12212-5p
- gga-miR-12217-3p
- gga-miR-12241-3p
- gga-miR-7475-3p

microRNA set: CGGGCGG
